Set: pah
Species: Homo sapiens
Database: Harmonizome dataset GeneRIF Biological Term Annotations
Description: phenylalanine hydroxylase. PAH encodes the enzyme phenylalanine hydroxylase that is the rate-limiting step in phenylalanine catabolism. Deficiency of this enzyme activity results in the autosomal recessive disorder phenylketonuria. [provided by RefSeq, Jul 2008] (NCBI Entrez Gene Database, 5053)
Set type: biological term
Association: gene-biological term associations from literature-supported statements describing functions of genes
Measurement: association by literature curation

Genes (35):
RHOA, PAH, CTNNB1, FGFR3, TBX4, ACVRL1, TEK, PTGIS, GSTM1, AHR, CYP1B1, BMPR2, TH, CASR, SMAD4, ATP5F1B, ELK1, AR, PPARG, SMAD9, HEXIM1, HGF, APLN, TPH1, CX3CL1,
UGT1A9, MAPK14, NOTCH3, TNFSF10, MRTFB, GSTT1, AKR1B10, CD40LG, MRTFA, COMT
